Organism: Homo sapiens
Source: GenCC gene-disease validity submissions

Genes (1):
- CDH1 (cadherin 1): moderate (autosomal dominant, Ambry Genetics)

Disease: orofacial cleft 3
Identifier: MONDO:0010927
